Organism: Homo sapiens
Source: Harmonizome dataset GeneRIF Biological Term Annotations
Set type: biological term
Association: gene-biological term associations from literature-supported statements describing functions of genes
Measurement: association by literature curation

Genes (5):
- SIRT1 (sirtuin 1)
- TRAF3 (TNF receptor associated factor 3)
- AS3MT (arsenite methyltransferase)
- TDG (thymine DNA glycosylase)
- APEX1 (apurinic/apyrimidinic endodeoxyribonuclease 1)

Set: micronucleus
A membrane-bounded organelle of ciliated protozoan cells that contains a diploid copy of the cell's complete genome. Sections of contiguous sequence in the macronucleus are often interrupted by internal eliminated sequences (IES), and may be permuted, in micronuclei. Genic transcription is not found in micronuclei. Some ciliate species may contain multiple micronuclei per cell. (Gene Ontology, GO_0031040)
